# nephritis

Organism: Homo sapiens
Source: Alliance of Genome Resources disease annotations
Evidence codes: IAGP association of genotype and phenotype; IDA direct assay; IEA electronic annotation; IEP expression pattern

A kidney disease that is characterized by an inflammation of the kidneys.

Associated genes (39):
- ACE (angiotensin I converting enzyme): implicated, IAGP PMID:22895845
- AGT (angiotensinogen): marker via orthology, IEA based on Agt (Rno)
- AGTR1 (angiotensin II receptor type 1): implicated via orthology, IEA based on Agtr1a (Rno)
- CASP8 (caspase 8): marker via orthology, IEA based on Casp8 (Rno)
- CCL18 (C-C motif chemokine ligand 18): marker via orthology, IEA based on Ccl3 (Rno)
- CCL2 (C-C motif chemokine ligand 2): marker, IEP PMID:24414608
- CCL3 (C-C motif chemokine ligand 3): marker via orthology, IEA based on Ccl3 (Rno)
- CCL3L1 (C-C motif chemokine ligand 3 like 1): marker via orthology, IEA based on Ccl3 (Rno)
- CCL3L3 (C-C motif chemokine ligand 3 like 3): marker via orthology, IEA based on Ccl3 (Rno)
- CCND2 (cyclin D2): marker via orthology, IEA based on Ccnd2 (Rno)
- CFL1 (cofilin 1): marker via orthology, IEA based on Cfl1 (Rno)
- COL1A1 (collagen type I alpha 1 chain): marker via orthology, IEA based on Col1a1 (Rno)
- CXCR2 (C-X-C motif chemokine receptor 2): implicated via orthology, IEA based on Cxcr2 (Rno)
- CYP2J2 (cytochrome P450 family 2 subfamily J member 2): implicated via orthology, IEA based on Cyp2j4 (Rno)
- EDN1 (endothelin 1): marker via orthology, IEA based on Edn1 (Rno)
- FOXC2 (forkhead box C2): implicated, IAGP PMID:15523639
- HP (haptoglobin): marker via orthology, IEA based on Hp (Rno)
- HPR (haptoglobin-related protein): marker via orthology, IEA based on Hp (Rno)
- ICAM1 (intercellular adhesion molecule 1): implicated via orthology, IEA based on Icam1 (Rno)
- IFNG (interferon gamma): marker, IEP PMID:22752353
- IL4 (interleukin 4): marker via orthology, IEA based on Il4 (Rno)
- ITGA4 (integrin subunit alpha 4): implicated via orthology, IEA based on Itga4 (Rno)
- ITGAL (integrin subunit alpha L): implicated via orthology, IEA based on Itgal (Rno)
- ITGB2 (integrin subunit beta 2): implicated via orthology, IEA based on Itgb2 (Rno)
- MMP2 (matrix metallopeptidase 2): implicated via orthology, IEA based on Mmp2 (Rno)
- NOS3 (nitric oxide synthase 3): implicated, IAGP PMID:22895845
- NPPB (natriuretic peptide B): implicated via orthology, IEA based on Nppb (Rno)
- PARP1 (poly(ADP-ribose) polymerase 1): implicated, IAGP PMID:16461442
- POSTN (periostin): marker via orthology, IEA based on Postn (Rno)
- PPARA (peroxisome proliferator activated receptor alpha): implicated via orthology, IEA based on Ppara (Rno)
- PTK2 (protein tyrosine kinase 2): implicated via orthology, IEA based on Ptk2 (Rno)
- PTK2B (protein tyrosine kinase 2 beta): implicated via orthology, IEA based on Ptk2b (Rno)
- RAG1 (recombination activating 1): implicated via orthology, IEA based on Rag1 (Rno)
- SERPINB7 (serpin family B member 7): marker via orthology, IEA based on Serpinb7 (Rno)
- SHC1 (SHC adaptor protein 1): implicated via orthology, IEA based on Shc1 (Rno)
- SIRT6 (sirtuin 6): marker, IEP PMID:30894089
- SMAD6 (SMAD family member 6): marker via orthology, IEA based on Smad6 (Rno)
- SMAD7 (SMAD family member 7): marker via orthology, IEA based on Smad7 (Rno)
- SNRPD1 (small nuclear ribonucleoprotein D1 polypeptide): implicated, IDA PMID:11771960 | implicated via orthology, IEA based on Snrpd1 (Rno)

Further genes annotated to more specific terms (244):
A2M ABCA1 ACKR1 ACSM3 ACTN1 ACTN2 ACTN3 ACTN4 ACTR3 ADD1 ADD2 ADM AGER AGTR2 AIF1 ALOX15 ALOX5AP AMBP ANGPT2 ANLN ANXA5 APOA1 APOC3 APOE AXL
B2M B4GALT1 BAX BCL2 BDKRB1 BMP7 C1QA C3 C6 C7 CALCA CASP9 CCL1 CCL11 CCL17 CCL20 CCL22 CCL4 CCL4L1 CCL4L2 CCL5 CCL7 CCN2 CCR5 CCR6
CD14 CD163 CD2AP CD40 CD40LG CD59 CD80 CDK2 CDKN1A CDKN1B CFB CFH CFHR5 CFI CHGA CLU CMAS CNDP1 COL4A3 COL4A4 COL4A5 CRB2 CRP CSF1 CSF1R
CTLA4 CX3CL1 CX3CR1 CXCL12 CXCL8 CXCR1 CYB5A DGKE DUSP1 EGF EP300 F2 F5 FABP1 FAN1 FAS FBN1 FCAR FCGR2A FCGR2B FCGR3A FGFR1 FN1 FOS GADD45G
GAS6 GDNF GJA5 HAVCR1 HBEGF HLA-DPB1 HLA-DQA1 HLA-DQB1 HLA-DRB1 HR HSPB1 IGF1R IL10 IL13 IL17A IL18 IL1B IL1RN IL3 INF2 ITGA3 ITGA8 ITGAM ITGB1 ITGB3
JUND KLKB1 LCN2 LGALS1 LIPC LPL LRP2 LRPAP1 LTBP1 LTC4S MAGI2 MAP3K5 MAPK14 MAPK8 MBL2 MIF MIR125A MIR193A MIR20A MME MMP1 MMP12 MMP14 MMP3 MMP9
MPO MPV17 MS4A1 MTHFR MTOR MTR MUC20 MYH9 MYO1E MYO9A MYOC NFE2L2 NGF NOS2 NPHS1 NPHS2 NPNT NPPA NQO1 NR3C1 NR4A1 OTUB1 PAX2 PDCD1 PDE5A
PDGFB PDGFD PF4 PF4V1 PFN1 PGF PIAS1 PLA2G7 PLAUR PLCE1 PLEKHA7 PPARG PPP3CA PPP3CB PRF1 PTAFR PTGER2 PTGER3 PTGS1 PTPRU RAP1GAP RAPGEF1 RBP4 RETN RGS2
RHOA RNLS SCGB1A1 SELE SELL SELP SERPINE1 SHH SLIT2 SMAD1 SNRPE SOX18 SPARC SPP1 SPRY2 SRGAP1 STAT4 STAT6 SYK TBXAS1 TF TGFBR2 TLR1 TLR9 TMEM63C
TNF TNFAIP2 TNFRSF11B TNFRSF1A TNFRSF1B TNFSF13B TNFSF14 TPO TRIM8 TRPC6 TSLP VCAM1 VEGFA VLDLR VWF WAS XCL1 XCL2 XDH

Identifier: DOID:10952
Synonyms: nephritides
Parent terms: is a kidney disease; is a Inflammation
Child terms with annotated genes: lupus nephritis (33); interstitial nephritis (26); Alport syndrome (7); pyelitis (17); glomerulonephritis (243)
